GO term: translation release factor complex
Species: Drosophila melanogaster
Database: Gene Ontology annotations
Description: A heterodimeric complex involved in the release of a nascent polypeptide chain from a ribosome.
Identifier: GO:0018444
Synonyms: eukaryotic peptide chain release factor
Parent terms: is a protein-containing complex; part of cytoplasm
Aspect: cellular component
Evidence codes: IBA biological aspect of ancestor; IEA electronic annotation; NAS non-traceable author statement

Genes annotated directly (2):
- eRF1 (eukaryotic translation release factor 1): part of, NAS PMID:31410471; IBA
- eRF3 (eukaryotic translation release factor 3): part of, NAS PMID:31410471; IBA; IEA
